GO term: sodium:potassium-exchanging ATPase complex
Species: Sus scrofa
Database: Gene Ontology annotations
Description: Sodium:potassium-exchanging ATPases are tetrameric proteins, consisting of two large alpha subunits and two smaller beta subunits. The alpha subunits bear the active site and penetrate the membrane, while the beta subunits carry oligosaccharide groups and face the cell exterior.
Identifier: GO:0005890
Synonyms: sodium/potassium-exchanging ATPase complex
Parent terms: is a cation-transporting ATPase complex; is a plasma membrane protein complex
Aspect: cellular component
Evidence codes: IBA biological aspect of ancestor; IDA direct assay; IEA electronic annotation; IGI genetic interaction; ISS sequence or structural similarity

Genes annotated directly (6):
- ATP1A1 (ATPase Na+/K+ transporting subunit alpha 1): part of, IGI with ATP1B1 PMID:18052210; IDA (part of kidney outer medulla cell; part of renal medulla) PMID:18075585; IDA PMID:18075585; IDA (part of kidney) PMID:19542013; 2 more
- ATP1A2 (ATPase Na+/K+ transporting subunit alpha 2): part of, IBA
- ATP1A4 (ATPase Na+/K+ transporting subunit alpha 4): part of, IBA; IEA
- ATP1B1 (ATPase Na+/K+ transporting subunit beta 1): part of, IGI with ATP1A1 PMID:18052210; IDA (part of kidney outer medulla cell; part of renal medulla) PMID:18075585; IDA PMID:18075585; IDA (part of kidney) PMID:19542013; 2 more
- ATP1B4 (ATPase Na+/K+ transporting family member beta 4): part of, IEA
- FXYD1 (FXYD domain containing ion transport regulator 1): part of, IDA (part of heart; part of sarcolemma) PMID:15563542; ISS; IEA

Genes annotated directly: part of, IEA; IBA (4):
A0A287AXL4, ATP1B2, ATP1B3, ATP4B
